response to anesthetic
Caenorhabditis elegans, Gene Ontology annotations

Any process that results in a change in state or activity of a cell or an organism (in terms of movement, secretion, enzyme production, gene expression, etc.) as a result of an anesthetic stimulus. An anesthetic is a substance that causes loss of feeling, awareness, or sensation.

Identifier: GO:0072347
Synonyms: response to anaesthetic
Parent terms: is a response to chemical
Aspect: biological process
Evidence codes: IGI genetic interaction; IMP mutant phenotype

Genes annotated directly (3):
- unc-79 (Uncoordinated protein 79): involved in, IMP PMID:21945072; IMP PMID:2326259; IMP PMID:2335273; IMP PMID:2900611; 1 more
- unc-7 (Innexin;Innexin unc-7): involved in, IGI with unc-79 PMID:7681023; IGI with unc-80 PMID:7681023
- unc-80 (Protein unc-80): involved in, IMP PMID:2326259; IMP PMID:2900611
